HOXD9 (homeobox D9)
Homo sapiens, GTRD 20.06

Method: at least one ChIP-seq meta-cluster of the factor in the promoter, -1000 to +100 bp from the transcription start site

Bound genes (3):
AJUBA, ENSG00000259132, RPL7P39
